Organism: Homo sapiens
Source: miEAA, NPInter precursor

microRNAs (6):
hsa-mir-196a-2, hsa-mir-222, hsa-mir-24-1, hsa-mir-29c, hsa-mir-6766, hsa-mir-98

microRNA set: AC018766.6
